microRNA set: interleukin-27 receptor activity (GO:0045509)
Species: Mus musculus
Database: miEAA, GO Annotations indirect mature

microRNAs (2):
- mmu-miR-212-5p
- mmu-miR-1967
